Placental cadherin (CDH3)
Therapeutic Target Database, clinical trial target

Gene: CDH3
Synonyms: Pcadherin; P-cadherin; Cadherin-3; CDHP
Class: Cadherin protein
Function: Cadherins are calcium-dependent cell adhesion proteins. They preferentially interact with themselves in a homophilic manner in connecting cells; cadherins may thus contribute to the sorting of heterogeneous cell types.

Drugs by highest clinical status
Phase 1: PF-3732010; PF-06671008 (immunomodulator )
